amine catabolic process
Aspergillus nidulans FGSC A4, Gene Ontology annotations

The chemical reactions and pathways resulting in the breakdown of any organic compound that is weakly basic in character and contains an amino or a substituted amino group. Amines are called primary, secondary, or tertiary according to whether one, two, or three carbon atoms are attached to the nitrogen atom.

Identifier: GO:0009310
Synonyms: amine breakdown; amine catabolism; amine degradation
Parent terms: is a catabolic process; is a amine metabolic process
Child terms with annotated genes: biogenic amine catabolic process (4)
Aspect: biological process
Evidence codes: IEA electronic annotation

Genes annotated directly (1):
- ANIA_08899 (putative 1-aminocyclopropane-1-carboxylate deaminase): involved in, IEA

Further genes annotated to more specific terms (4):
ANIA_06658, ANIA_04126, ANIA_01689, ANIA_09034
